Pou5f1 (POU domain, class 5, transcription factor 1) (part 9 of 9)
Mus musculus, UniBind robust binding sites

Method: ChIP-seq peaks with a well-placed motif match, within 1000 bases of a transcription start site; from most of the collection's experiments

Genes with a site, most supported first, continued:
Slc32a1, Gm14204, ENSMUSG00000067745, Tox2, Gm11455, Sdc4, ENSMUSG00000086179, ENSMUSG00000088226, Mmp9, Gm14397, Cdh22, Slc2a10, Gm28163, Ncoa3, Gm11464, ENSMUSG00000093063, Kcnb1, 1110018N20Rik, Slc9a8, Ube2v1, ENSMUSG00000087684, Mir7004, Gm14250, Cyp24a1, 1700007M16Rik,
Cbln4, Gm14271, ENSMUSG00000085949, Mims2, Ctcfl, ENSMUSG00000087382, Gm14301, ENSMUSG00000083111, ENSMUSG00000082765, Zfp971, Mir3091, Slco4a1, Ntsr1, ENSMUSG00000074507, Ythdf1, Arfgap1, Chrna4, Kcnq2, Stmn3, Zbtb46, Zfp512b, Samd10, Sox18, Myt1, Gm14496,
Gm6140, ENSMUSG00000103881, Gm38298, Gm22074, Gm37918, Gm37616, Gm17806, ENSMUSG00000102705, Chmp4c, ENSMUSG00000104177, ENSMUSG00000088546, Bhlhe22, ENSMUSG00000040217, Armc1, Crh, ENSMUSG00000087775, Gm26354, Gm37889, Naaladl2, ENSMUSG00000074664, Gm25152, Gm26040, ENSMUSG00000109716, ENSMUSG00000070522, Gm33051,
Gm38153, Gm2979, Gnb4, 4930419G24Rik, Gm37128, Ccdc39, Dnajc19, Gm42692, ENSMUSG00000093499, Atp11b, Qrfpr, Gm17835, Il2, Gm12534, Afg2a, Gm25574, Ankrd50, Fat4, 1700017G19Rik, Slc25a31, Gm37846, Gm38124, Gm37345, Mir6379, ENSMUSG00000037910,
Gm29741, Gm37550, Gm37199, Gm5103, Mgst2, Gm30173, Gm30292, Gm20750, ENSMUSG00000104831, Rfxap, Ccna1, 4931419H13Rik, ENSMUSG00000105302, Gm43548, Mab21l1, Gm42841, Gm9645, ENSMUSG00000036381, Gm8276, Gm37579, Aadacl2, ENSMUSG00000102298, Gm8325, ENSMUSG00000102564, ENSMUSG00000103502,
Gm18382, Gm9701, Gm37279, Strit1, ENSMUSG00000088360, Gm37305, ENSMUSG00000103206, 1110032F04Rik, Gm17214, Gm37901, Sis, Gm37056, ENSMUSG00000088794, Gm43326, Gm24150, 4921511C10Rik, Spmip2, Fnip2, 4930589L23Rik, ENSMUSG00000087902, ENSMUSG00000088597, ENSMUSG00000104043, Gm37726, ENSMUSG00000064840, ENSMUSG00000077517,
Mab21l2, Gm37025, Fcrl1, Insrr, Crabp2, Hapln2, Ttc24, ENSMUSG00000097428, Bglap3, ENSMUSG00000078691, Sema4a, Gm37584, ENSMUSG00000104333, Syt11, ENSMUSG00000078684, 1500004A13Rik, Msto1, Kcnn3, Chrnb2, Gm24046, Nup210l, S100a2, Lce1g, Lce1i, Flg2,
Gm37245, Tdpoz3, Gm37807, Gm37778, Celf3, Gm43768, ENSMUSG00000105522, ENSMUSG00000084058, ENSMUSG00000084846, Lysmd1, Scnm1, Mir8099-1, Sema6c, ENSMUSG00000106383, Gm43436, Aph1a, Gm43375, Plekho1, Gm43534, Nudt17, Rnf115, Polr3c, 4930442L01Rik, Gphr, Gm24435,
Adam30, Hmgcs2, Gm43189, Hsd3b3, Gm18982, Tbx15, Tent5c, ENSMUSG00000053957, Gm43466, Trim45, Gm12488, Cd101, Gm43467, Casq2, Gm43244, Ngf, Gm42682, Gm43062, ENSMUSG00000054379, Gm43066, Phtf1, Phtf1os, Gm42700, Gm23077, Gm43585,
Gm29561, Gm42658, Kcnd3, Ddx20, Gm43328, Dennd2d, 2010016I18Rik, ENSMUSG00000084640, Kcnc4, ENSMUSG00000105872, Ampd2, Gm12500, Gnai3, Gm12525, Gm23336, Aknad1, Eeig2, Gm25519, Rnpc3, Col11a1, Gm43669, ENSMUSG00000105729, Gm42940, Slc35a3, Gm19243,
Plppr4, Plppr5, ENSMUSG00000104678, ENSMUSG00000104362, ENSMUSG00000096196, Gm42926, Slc44a3, Abca4, Gm9361, Gm43158, Gm42994, Myoz2, Sec24d, Gm43590, Gm42510, Ndst3, Gm15399, Gm42824, Gm9379, ENSMUSG00000088099, Arsj, Gm16958, Gm43354, Ap1ar, ENSMUSG00000106437,
Gm43697, Lrit3, Casp6, ENSMUSG00000104859, ENSMUSG00000087877, ENSMUSG00000064992, Dkk2, ENSMUSG00000106313, Aimp1, Tbck, ENSMUSG00000104787, Arhgef38, ENSMUSG00000105595, Gm43428, Gm9408, ENSMUSG00000065906, Gm567, Gm23467, Tspan5, ENSMUSG00000086123, Gm43162, Gm43826, ENSMUSG00000105015, Pdlim5, Gbp7,
9530052C20Rik, ENSMUSG00000105923, ENSMUSG00000106210, Gm33651, Gm42704, ENSMUSG00000106367, ENSMUSG00000106424, Clca3a2, ENSMUSG00000106361, Clca2, Mcoln3, Ssx2ip, ENSMUSG00000103349, Gm42647, Ifi44, ENSMUSG00000084343, Ak5, ENSMUSG00000105023, Asb17, Acadm, AI606473, Gm26456, Gm37449, Gm42942, ENSMUSG00000083122,
ENSMUSG00000086708, Gm42611, Vmn1r2, Gm22781, ENSMUSG00000055216, Ubxn2b, Gm11801, ENSMUSG00000092724, Gm12918, Gm11827, ENSMUSG00000081490, Gm11831, Gm11842, Gm11841, Cibar1, Gm37985, Calb1, Mir6400, Parail, Gm11861, Gm11860, ENSMUSG00000082320, ENSMUSG00000078772, Gm11876, Ccnc,
Usp45, Pou3f2, Gm11881, Mms22l, Gm11906, Fut9, Gm24042, ENSMUSG00000076977, Gm24965, Gm25705, Gm11933, ENSMUSG00000094344, Pnrc1, Slc35a1, ENSMUSG00000082367, ENSMUSG00000080969, Gm25581, Gm12389, Aco1, Topors, Gm26084, Dctn3, Spata31g1, Stoml2, ENSMUSG00000092675,
Clta, Melk, Gm12677, Tomm5, Trmt10b, Exosc3, ENSMUSG00000088892, Aldh1b1, Ncbp1, Tstd2, Gm568, Galnt12, Erp44, Invs, Ppp3r2, Grin3a, Gm25485, Cylc2, Or13d1, Mexis, Slc44a1, Tal2, ENSMUSG00000083985, Gm12484, Gm25687,
Gm12510, Frrs1l, Mir3095, Gng10, Gm12593, Snx30, ENSMUSG00000073843, Mup-ps26, ENSMUSG00000081053, Zfp37, ENSMUSG00000096713, Rnf183, ENSMUSG00000085223, Whrn, 8030451A03Rik, Brinp1, ENSMUSG00000088367, 2310002L09Rik, ENSMUSG00000084311, ENSMUSG00000065884, ENSMUSG00000083224, ENSMUSG00000081890, ENSMUSG00000099273, Gm5860, Gm11264,
Gm11413, ENSMUSG00000080793, Gm11415, Plin2, Acer2, Ifna16, Gm13282, Ifna6, Ifna5, ENSMUSG00000054351, Dmrta1, ENSMUSG00000082622, ENSMUSG00000082325, ENSMUSG00000088295, Gm12655, ENSMUSG00000083179, Jun, Cyp2j5, Gm12695, Tm2d1, ENSMUSG00000088548, Kank4, I0C0044D17Rik, Angptl3, ENSMUSG00000104479,
ENSMUSG00000084478, Ror1, Gm26047, ENSMUSG00000106163, Cimap2, ENSMUSG00000085581, Tceanc2, Glis1, ENSMUSG00000092723, Czib, Shisal2a, ENSMUSG00000095361, ENSMUSG00000083783, Mir761, 9630013D21Rik, Gm12815, Skint2, ENSMUSG00000096564, Skint11, Gm24045, Cyp4x1, Cyp4x1os, Efcab14, Atpaf1, Dmbx1,
Rad54l, ENSMUSG00000028700, Ipp, Hpdl, ENSMUSG00000086890, Eif2b3, Gm22980, Snord38a, ENSMUSG00000087807, Klf17, B4galt2, Gm12841, 9530034E10Rik, Gm23382, Gm12858, Gm12898, Rimkla, Smap2, ENSMUSG00000082891, ENSMUSG00000086153, Gm12901, Rragc, Gm12905, Pou3f1, ENSMUSG00000098760,
Sf3a3, Yrdc, 1110065P20Rik, Gm40244, Oscp1, Col8a2, Ago3, Ago1, 5730409E04Rik, Dlgap3, Gja4, ENSMUSG00000087470, Ak2, Hpca, ENSMUSG00000087575, Sync, Zbtb8b, Lck, Mir8119, Khdrbs1, Spocd1, Zcchc17, Snrnp40, ENSMUSG00000093793, Gm22660,
Matn1, ENSMUSG00000078531, Gm12992, ENSMUSG00000083757, Atp5if1, Map3k6, Trnp1, Nudc, Zdhhc18, Gm13131, Trim63, ENSMUSG00000083001, Mir6403, Ldlrap1, Rhd, Gm16224, Nipal3, ENSMUSG00000088179, ENSMUSG00000088614, Tcea3, Kdm1a, Epha8, Ece1, Ddost, Gm13030,
Otud3, Gm16287, ENSMUSG00000087943, ENSMUSG00000092909, Gm52956, ENSMUSG00000094359, Gm13027, ENSMUSG00000086159, ENSMUSG00000093071, Atp13a2, Szrd1, Gm13076, Hspb7, Tmem82, Efhd2, Gm29367, Gm13062, Gm22039, Lrrc38, Pramel1, LOC118568704, ENSMUSG00000082334, ENSMUSG00000085525, Zfp991, ENSMUSG00000087207,
ENSMUSG00000081627, Gm13135, ENSMUSG00000082599, Zfp534, Gm24381, Clstn1, Slc25a33, Gm13065, H6pd, Gpr157, Gm53001, Slc2a7, Eno1, Icmt, Rnf207, ENSMUSG00000090057, ENSMUSG00000080360, Ajap1, Prdm16, Ski, Faap20, Tmem278, Ube2j2, C1qtnf12, Gm25982,
Mir200a, Mir200b, AW011738, ENSMUSG00000096042, V1rg10, Gm42435, Fam133b, Gm43017, Wdr46-ps, Gm43031, Gm43112, Gm43113, Fam237b, Steap1, Gm23838, Abcb4, Gm17936, Gm42455, ENSMUSG00000105237, Gm42676, Gm26918, ENSMUSG00000105300, Cdhr17, Gm28710, Gm42855,
ENSMUSG00000091273, Cd36, Gnat3, ENSMUSG00000105036, Armc10, Fbxl13, ENSMUSG00000090197, Gm24512, Gm43169, ENSMUSG00000098903, Gm43058, ENSMUSG00000081071, Kcnh2, Slc4a2, Tmub1, ENSMUSG00000105858, Galnt11, Gm42585, ENSMUSG00000090671, Mnx1, ENSMUSG00000093875, ENSMUSG00000105032, Garem2, Gm43808, Cad,
Ucn, ENSMUSG00000107265, Mpv17, Krtcap3, AI839979, Rbks, ENSMUSG00000088514, ENSMUSG00000096091, Gm43694, Gm15614, Gm43851, Msantd1, Dok7, E130018O15Rik, Hmx1, ENSMUSG00000103608, Htra3, Ablim2, Afap1, Gm42507, Ppp2r2c, Jakmip1, ENSMUSG00000088707, Stk32b, Gm43762,
Zbtb49, Lyar, Tmem128, Drd5, Slc2a9, Gm22249, Gm40293, Gm40292, Nkx3-2, ENSMUSG00000107193, Gm16015, Gm5292, Gm42698, Gm43503, Fam184b, 9630001P10Rik, Gm29036, Gm43200, Slit2, Gm42534, Gm43830, Gm43176, Anapc4, ENSMUSG00000077696, Cckar,
Gm24235, Gm43780, Gm42634, Gm42639, Gm43393, Gm42861, Gm43384, Pgcka1, ENSMUSG00000083435, ENSMUSG00000097640, ENSMUSG00000106205, Tlr1, Gm43311, Gm43289, Gm42726, 9130230L23Rik, Gm43323, Gm43343, ENSMUSG00000106706, Apbb2, C330024D21Rik, ENSMUSG00000094435, Gm42736, Gabra2, ENSMUSG00000105489,
ENSMUSG00000082705, Gm42569, Tec, Slain2, ENSMUSG00000088268, Fryl, Spata18, Snora26, Gm15982, ENSMUSG00000107061, Clock, Gm7467, Nmu, Spmap2l, Gm43594, ENSMUSG00000106746, Gm43532, Tmprss11c, Ythdc1, Sult1b1, Sult1d1, Fdcsp, Gm43432, Gc, Npffr2,
Afm, Ppbp, ENSMUSG00000107261, 1700063O14Rik, Cdkl2, ENSMUSG00000088949, Cxcl10, Sowahb, Anxa3, Gm9484, ENSMUSG00000067161, Gm42759, ENSMUSG00000090146, Tmem150c, Sec31a, Gm19620, Plac8, Gm43789, 1700021F02Rik, Slc10a6, 1700016H13Rik, Gm43547, Hsd17b13, Mir5619, Sparcl1,
Ibsp, Gm43855, ENSMUSG00000106392, Gm43302, Gbp6, Lrrc8d, Gm42915, Gm43423, Gm26387, Pigg, Gm43081, Slc49a3, 1700047L14Rik, ENSMUSG00000090963, Chfr, Gm15788, Pgam5, Gm42864, Dao, Gm17833, Gm42913, Alkbh2, Ung, Acacb, Ankrd13a,
ENSMUSG00000106838, Srsf9, Cox6a1, ENSMUSG00000107288, A930005G22Rik, Msi1, Gm43231, 1110006O24Rik, Gm14508, Prkab1, Gm13839, ENSMUSG00000086945, Gm43122, Vsig10, ENSMUSG00000072688, Wsb2, Gm42550, Nos1, ENSMUSG00000098072, ENSMUSG00000095477, Med13l, Gm43785, Gm43788, Gm43051, Gm43784,
ENSMUSG00000086847, Plbd2, Cfap73, Gm42657, Dtx1, Gm43068, Oas1d, Rpl6, Gm26205, Trafd1, Gm42020, Psmd9, Mlxip, Lrrc43, Ubc, Gm10382, Tmem132b, Gm37700, Tmem132c, Gm42499, Stx2, Chchd2l2, Kctd7, Gm42896, ENSMUSG00000106570,
Gm42440, Gm42995, Gm43188, Gm42626, ENSMUSG00000072576, Lat2, Mettl27, 9030607J07Rik, Tbl2, ENSMUSG00000080473, Gm16061, Mir7034, Styxl1, Mdh2, Orai2, Sh2b2, Serpine1, Muc3a, ENSMUSG00000106237, ENSMUSG00000090873, Actl6b, Sap25, Cyp3a13, ENSMUSG00000105787, Nxpe5,
6330403L08Rik, Dnaaf5, ENSMUSG00000086873, Get4, Cox19, Elfn1, Gm43556, ENSMUSG00000090981, ENSMUSG00000045345, ENSMUSG00000105150, Baiap2l1, Dmrt1i, Rnf6, Wasf3, 4930573C15Rik, Gm25091, Gm23202, Lnx2, Plut, Gm26597, ENSMUSG00000106733, ENSMUSG00000084513, ENSMUSG00000107317, Gm43152, Gm43150,
Wdr95, ENSMUSG00000080002, B3glct, Gm42557, ENSMUSG00000107082, Gm43129, Samd9l, Gng11, ENSMUSG00000098779, Gm27018, ENSMUSG00000097669, Sem1, ENSMUSG00000093675, Gm44094, Dlx6, Sdhaf3, Gm26774, Gm44048, Asns, 1700012J15Rik, C1galt1, Rnps1-ps, Nxph1, Gm5110, Ppp1r3a,
Tfec, Gm15473, Gm15594, 4930524B17Rik, ENSMUSG00000106885, Mir6370, Gm42584, Gm8927, ENSMUSG00000096079, Cadps2, Wasl, Spam1, ENSMUSG00000107127, Gm24691, Gm37940, Mir129-1, Garin1a, Garin1b, Ccdc136, Spmip1, Tspan33, Gm13717, Ube2h, 1700095J07Rik, ENSMUSG00000065662,
ENSMUSG00000098260, Klf14, Gm43154, Gm43168, Gm13857, Bpgm, Slc13a4, Fam180a, 1700065J11Rik, Gm43443, ENSMUSG00000106836, Hipk2, Gm25402, Dennd2a, Ndufb2, Gm16272, Tmem178b, Gm26833, Gm37673, Gm26638, Gm4744, 1810009J06Rik, ENSMUSG00000102622, Trbv19, ENSMUSG00000102988,
Trbj2-7, Ephb6, Gstk1, Tmem139, Zyx, Gm44284, Tas2r143, Or2r3, Gm4877, ENSMUSG00000087766, Or2a5, Or2a25, Or2a51, Arhgef5, Gm44731, Gm43889, Gm43882, Gm43886, Gm43871, Rbpj-ps3, Zfp398, Zfp956, Gm6443, Zfp746, Krabd3,
Gm16630, ENSMUSG00000095526, Tmem176a, Tmem176b, Gm24348, ENSMUSG00000107990, Fam221a, ENSMUSG00000107993, ENSMUSG00000108236, ENSMUSG00000094528, Rps8-ps3, ENSMUSG00000086427, ENSMUSG00000098717, Gm24355, ENSMUSG00000086946, Wipf3, Inmt, Itprid1, Kbtbd2, ENSMUSG00000108080, Vmn1r6, Vmn1r10, Vmn1r12, Vmn1r-ps8, Vmn1r-ps10,
Vmn1r18, Vmn1r20, Vmn1r-ps11, Pyurf, Vmn1r23, Vmn1r26, Vmn1r-ps14, Vmn1r-ps17, Vmn1r30, Vmn1r-ps22, Gm43899, Gm19131, Gm44058, Gm18913, ENSMUSG00000107710, Vmn1r39, ENSMUSG00000047905, ENSMUSG00000107799, Il12rb2, Gm42889, Tacstd2, Igkv1-132, Igkv1-131, Igkv11-125, Igkv10-95,
Igkv13-80-1, Igkv4-79, ENSMUSG00000105480, Igkv4-73, Igkv4-72, ENSMUSG00000105968, Igkv4-69, Igkv4-65, Igkv4-63, Igkv4-62, ENSMUSG00000106216, Igkv4-59, Igkv4-57, Igkv4-55, Igkv5-45, Igkv5-43, Igkv5-39, ENSMUSG00000079230, ENSMUSG00000105499, ENSMUSG00000106667, Gm23346, Thnsl2, Rmnd5a, ENSMUSG00000108496, Reep1,
Gm17825, 9130221F21Rik, Gm29438, Gm45051, Gm38114, Gm5995, Gm22283, Rnf26rt, Gm44230, Eva1a, ENSMUSG00000109556, Lbx2, Ankrd53, 1700124L16Rik, Paip2b, Gm23014, Gm5312, ENSMUSG00000107926, Exoc6b, ENSMUSG00000072950, Nat8f3, Gm18290, Figla, Add2, Timcc,
Gm28719, Gm44386, Snrnp27, Anxa4, Gm44416, Cfap92, H1f10, Gm5577, ENSMUSG00000106591, Gata2, Gm44388, Gm44005, Gm43937, Abtb1, Gm15612, Mcm2, Chchd6, Slc41a3, Gm45216, Gm45218, Gm45828, ENSMUSG00000087317, Gm44249, ENSMUSG00000108140, Gm15737,
Lmod3, ENSMUSG00000108185, Gm20696, Eif4e3, Gpr27, Gm26748, 1700049E22Rik, Gm44108, Gm44116, Gm44429, Gm44449, Crbn, Bhlhe40, 0610040F04Rik, ENSMUSG00000044574, Gt(ROSA)26Sor, Cpne9, Camk1, Emc3, Fancd2, Irak2, Mir7042, Ghrl, Gm44033, Gm44053,
Gm15082, ENSMUSG00000107411, ENSMUSG00000098477, Mir7660, Gm44206, Depp1, Gm43926, 6820426E19Rik, Lrtm2, Fbxl14, B4galnt3, Gm44074, Cecr2, Slc25a18, Slc6a12, Iqsec3, Gm43934, A2ml1-ps, Rimklb, Clec4a1, Clec4a2, Clec4n, Gm44007, Pex5, Clstn3,
C1s1, P3h3, Gpr162, Lag3, Acrbp, 4930557K07Rik, Tuba3a, Gm10415, BC035044, Gm16186, Gm43992, Klra7, Styk1, Gm45063, Tas2r120, Tas2r115, Tas2r145-ps3, Tas2r110, Tas2r146-ps1, Tas2r129, Tas2r140, Gm44448, Gm43952, Borcs5, Gsg1,
Gm6728, Gm44131, ENSMUSG00000107734, Dera, A830011K09Rik, Gm25434, ENSMUSG00000107679, Pde3a, ENSMUSG00000100707, Gm43958, Slco1a5, Spx, Gys2, Gm44312, ENSMUSG00000072677, Sox5os3, ENSMUSG00000086863, Gm15706, ENSMUSG00000087277, Gm44428, Gm43909, Gm44270, Bmal2, Gm17216, Gm23462,
ENSMUSG00000081126, Mir290a, Mir291a, Mir290b, Nlrp12, Gm20553, Gm9567, Cacng8, ENSMUSG00000095674, Oscar, Cnot3, Leng1, Gm15929, 9430041J12Rik, Tnni3, Gm15873, Gm18973, Brsk1, Tmem238, Vmn1r55, Vmn1r56, ENSMUSG00000109197, Nlrp4c, Zfp667, Gm20715,
Smim17, Or6z3, Or10am5, Peg3, Usp29, Zim3, Zfp264, Gm44697, ENSMUSG00000110243, Vmn2r51, Zscan4d, Gm45387, Gm18597, Gm45364, Vmn1r83, Zfp606, 1810019N24Rik, Lig1, Zswim9, ENSMUSG00000080705, Selenow, Napa, Meis3, Bbc3, Gm29443,
ENSMUSG00000108807, Igfl3, Foxa3, Qpctl, Snrpd2, Gipr, Eml2, Mir330, Ppp1r13l, A930016O22Rik, Mark4, Gm16175, Rpl7a-ps8, Vmn1r175, ENSMUSG00000109065, Vmn1r183, Pinlyp, Lypd11, Tmsb10b, Cxcl17, ENSMUSG00000108503, Tmem91, ENSMUSG00000090467, ENSMUSG00000108415, Cyp2b10,
Gm45225, Vmn1r184, Api5-ps, ENSMUSG00000086868, Gm44924, Supt5, Gm53047, Ccer2, ENSMUSG00000109307, Mir1963, Spint2, Wdr87, Zfp790, Zfp14, Gm44600, Ovol3, ENSMUSG00000109509, Gapdhs, Ffar3, Usf2, Mir7050, ENSMUSG00000104113, Wtip, Gm12783, Gm12778,
Gm44567, Slc7a10, Gm24505, Nudt19, Zfp507, Gm37452, ENSMUSG00000099715, ENSMUSG00000108332, Gm44992, Gm38199, A230077H06Rik, Gm17217, ENSMUSG00000092238, Iglon5, Gm9278, Klk13, Gm44814, Klk1b22, Gm36864, 2410002F23Rik, Gm28496, Gm7238, Syt3, Gm44646, Gm18256,
Myh14, ENSMUSG00000109198, Nosip, Snord34, Snord32a, Cd37, Bax, 0610005C13Rik, Fut1, Fut2, Fut2b, Abcc8, Gm45628, Uevld, ENSMUSG00000110416, Gm14377, Mrgpra9, ENSMUSG00000101362, E2f8, Gm2788, ENSMUSG00000109203, Dbx1, Nell1, Gm9354, Gm44896,
Tubgcp5, Gabrb3, Gm44559, ENSMUSG00000094923, ENSMUSG00000094218, Gm44643, A230006K03Rik, Mir344, A330076H08Rik, Mir344f, Mkrn3, ENSMUSG00000108620, Mir211, Gm44719, 1810008I18Rik, Gm18988, Gm44752, ENSMUSG00000109039, ENSMUSG00000097981, Gm34664, Gm44533, ENSMUSG00000108821, Gm44809, Gm44689, Gm45715,
Gm28746, ENSMUSG00000108778, ENSMUSG00000108812, Fam174b, ENSMUSG00000091890, Gm44902, 4930533N22Rik, Gm26729, Det1, ENSMUSG00000108791, Isg20, Hapln3, LOC118567517, Ap3s2, ENSMUSG00000097699, Sema4b, Gm45206, ENSMUSG00000082954, Gm44851, Zscan2, Zfp592, Gm44899, ENSMUSG00000083774, Ap3b2, Fsd2,
ENSMUSG00000109194, Btbd1, Tm6sf1, Gm45014, Hdgfl3, ENSMUSG00000084462, 4933406J10Rik, 4933430H16Rik, Stard5, Gm16638, ENSMUSG00000063902, Cfap161, Gm44531, Cemip, Abhd17c, ENSMUSG00000097016, 2610206C17Rik, Olfr290, Vmn2r66, Vmn2r70, Or13g1, Or14a260, Or14a259, Or14a258, Or6aa1,
Or14c45, Gm17919, Or14c41, Nox4, Tyr, Me3, ENSMUSG00000062235, Gm45222, Gm45221, Gm45220, Ccdc89, Tmem126a, Gm44907, Gm45177, Gm23928, 4930567K12Rik, ENSMUSG00000109574, Gm45200, Gm15501, ENSMUSG00000065875, ENSMUSG00000108628, ENSMUSG00000108528, Nars2, C230038L03Rik, Kctd14,
ENSMUSG00000108405, Acer3, Gm44507, Gm45591, Gm15635, Gm18959, P4ha3, Ucp3, Rab6a, ENSMUSG00000082210, Gm44953, Stard10, Gm45312, Trpc2, Art1, Nup98, Rhog, Gm18255, Trim21, Or51r1, Or51a5, Or52ab4, Or52ad1, ENSMUSG00000083967, Or51k2,
Or51k3-ps1, Or51q1c, Or51i1, ENSMUSG00000052749, Gm45471, Trim30a, ENSMUSG00000082154, Or52p1, Or56b2l-ps1, Or56b2, Gm6593, Or52n3, Or52n2c, Or52e15, ENSMUSG00000073908, Cckbr, Arfip2, ENSMUSG00000089847, Gm45799, Dchs1, Gvin5, Or13n4, Or6b6, Nlrp14, ENSMUSG00000057215,
Olfml1, Gm44773, ENSMUSG00000109192, ENSMUSG00000108863, Or5p6, Gm45375, Or5p58, Or5p68, Or5p80, Or5p81, ENSMUSG00000109070, Rpl27a, BC051019, Gm23100, Snora23, ENSMUSG00000109749, Ampd3, ENSMUSG00000109808, Galnt18, Rassf10, Pth, Gm18780, Far1os, Pde3b, 4933406I18Rik,
Rps4l-ps, ENSMUSG00000099211, ENSMUSG00000108401, Pik3c2a, ENSMUSG00000108461, ENSMUSG00000064971, ENSMUSG00000108303, Gm26147, Gm26967, Gm44866, ENSMUSG00000109404, Ldaf1, ENSMUSG00000109578, Gm45113, ENSMUSG00000108697, Gm6905, Arhgap17, Katnip, Gtf3c1, Gm45141, Sh2b1, Apobr, Sult1a1, ENSMUSG00000108382, Gm44855,
Gdpd3, Fimp1, Zfp771, ENSMUSG00000074184, Tmem265, Trim72, Gm22809, 4931431B13Rik, Gm44650, ENSMUSG00000108608, ENSMUSG00000108614, Gm45121, ENSMUSG00000108504, Btbd16, ENSMUSG00000050189, Plekha1, ENSMUSG00000086108, Htra1, Cdcp3, Cpxm2, Gm15677, Mmp21, ENSMUSG00000093032, Gm45339, Gm45280,
Gm45682, ENSMUSG00000098629, Pwwp2b, Nkx6-2, Or6b13, Syce1, Scgb1c1, C330022C24Rik, Hras, Lmntd2, Drd4, Cend1, Brsk2, ENSMUSG00000109936, ENSMUSG00000083812, Gm26143, Ins2, Ascl2, Kcnq1, Gm44732, Mrgprg, ENSMUSG00000096999, ENSMUSG00000080366, Saxo5, ENSMUSG00000084603,
Stxbp2, Mcemp1, Cd209e, Prr36, Tgfbr3l, Timm44, ENSMUSG00000087876, Gm45117, Gm44693, Gm44909, ENSMUSG00000098978, ENSMUSG00000108912, Arglu1, Mir7654, 4930453L07Rik, Gm44802, Nalf1, ENSMUSG00000105098, Gm10217, 3930402G23Rik, ENSMUSG00000084783, Gm6524, A230072I06Rik, Atp11a, Gm15350,
Cul4a, Pcid2, Lamp1, Tmem255b, Cfap97d2, Champ1, ENSMUSG00000068631, Erich1, ENSMUSG00000074461, Dlgap2, ENSMUSG00000084945, ENSMUSG00000083218, ENSMUSG00000098476, Gm10060, Gm7807, ENSMUSG00000110574, Plat, Gm45555, Mir486, Mir3107, Nkx6-3, Gpat4, ENSMUSG00000103925, Golga7, Gm26714,
Gm26208, Adam32, Plekha2, ENSMUSG00000110148, Tacc1, 5430421F17Rik, Fgfr1, Plpp5, Kcnu1, Gm45413, ENSMUSG00000105292, ENSMUSG00000110417, Zfp703, Chrna6, Gm1698, Unc5d, 4933433F19Rik, LOC139432820, Gsr, Gm39157, ENSMUSG00000080434, ENSMUSG00000110367, Gm10683, Gm45654, ENSMUSG00000081316,
ENSMUSG00000110236, Mir7666, Gm26181, Gm45658, Pdlim3, Cfap97, Gm45253, ENSMUSG00000109759, Rwdd4a, Trappc11, Gm45697, Gm45696, ENSMUSG00000110246, Gm45554, Gm22841, ENSMUSG00000098878, Vegfc, Gm7351, Gm45540, 2500002B13Rik, Gm15882, Galntl6, ENSMUSG00000110381, Gm45651, Hpf1,
Gm45484, Gm45809, Gm16178, Sh3rf1, 1700001D01Rik, ENSMUSG00000056943, Gm45518, Msmo1, ENSMUSG00000110157, Gm45249, Gm23515, ENSMUSG00000086156, Gm32568, Naf1, Sh2d4a, Zfp963, Gm20422, Mir7066, Ncan, ENSMUSG00000109523, Gm45546, Kcnn1, ENSMUSG00000020887, Ushbp1, Plvap,
Tmem221, B3gnt3, ENSMUSG00000110473, ENSMUSG00000110685, Zfp709, ENSMUSG00000088460, Hsh2d, Ap1m1, ENSMUSG00000083922, ENSMUSG00000097000, Sin3b, ENSMUSG00000110429, Rasd2, Arhgap10, ENSMUSG00000097882, Gm45714, ENSMUSG00000110057, Otud4, Gm27006, ENSMUSG00000109738, Gm45538, Gm25267, Gm8167, ENSMUSG00000109893, Clgn,
ENSMUSG00000110580, Ptger1, Prkaca, Dcaf15, Nacc1, Syce2, ENSMUSG00000092826, Mir7070, Gng14, Gm45317, Vps35, Orc6, Gm18602, Gm10637, Gm27169, Cnep1r1, Brd7, ENSMUSG00000105321, Gm45641, Gm45335, Lpcat2, ENSMUSG00000109669, Gm45909, ENSMUSG00000093005, Gm45873,
ENSMUSG00000110710, Cpne2, Adgrg1, Usb1, Zfp319, ENSMUSG00000109997, Bean1, Cmtm4, Nae1, Ca7, Gm52979, Elmo3, Fhod1, Agrp, ENSMUSG00000080021, Pard6a, Acd, Nutf2, ENSMUSG00000110586, Edc4, Nrn1l, Slc12a4, Cdh3, ENSMUSG00000060019, Utp4,
Derpc, Tmed6, ENSMUSG00000102271, Gm45900, Psmd7, ENSMUSG00000110613, Gm20686, D030068K23Rik, ENSMUSG00000092821, Atxn1l, Ap1g1, Hydin, ENSMUSG00000097409, ENSMUSG00000090039, Gm26132, ENSMUSG00000118613, Pdpr, Wwox, ENSMUSG00000085688, Mir7078, ENSMUSG00000110459, Hsd17b2, Gm45722, Slc38a8, Kcng4,
Klhl36, 1700016A09Rik, Gins2, ENSMUSG00000097773, Gm26537, Cox4i1, Foxl1, ENSMUSG00000097783, Gm27030, Gm45833, Mir7237, Zfp469, Il17c, Rnf166, Ctu2, Gm10612, Cdh15, Mir7079, Fanca, ENSMUSG00000110482, Pgbd5, Fam89a, Sprtn, Exoc8, Disc1,
Map10, Gm45805, ENSMUSG00000088580, ENSMUSG00000094530, Gm10721, Kbtbd3, Aasdhppt, Ddi1, Mmp3, Mmp27, Tmem123, Mir5618, Trpc6, Gm32014, Gm47334, ENSMUSG00000111209, Gm47037, ENSMUSG00000111085, Gpr83, Izumo1r, Gm5119, Gm7680, Or7g20, ENSMUSG00000110493, Or7g26,
Or7g27, Or7g32, ENSMUSG00000110521, Or7e169, ENSMUSG00000091460, Or8b12i, Gm23316, Col5a3, Gm24067, Gm23008, Eif3g, Icam1, Fdx2, Gm49373, Keap1, S1pr5, Atg4d, Kri1, Ap1m2, Qtrt1, Gm16853, Elavl3, Ecsit, Gm48478, ENSMUSG00000094627,
Gm48652, Gm3028, Herpud2, Gm29642, ENSMUSG00000110901, Gm47677, Adamts15, ENSMUSG00000110840, Gm22060, Fli1, Gm37192, Srpra, Foxred1, Cdon, Pate1, Slc37a2, Gm48081, Or8b9, Or8c14, Or8c10, Or8b47, Or8b53, Or8b55, ENSMUSG00000111708, Or8d1b,
Gm47085, Gm47100, Or8g27, Or8g18, ENSMUSG00000111762, Or8g20, Or10d3, Or10n7, Or10d1b, Or8g2b, Or10g9, Or8d4, Gm47266, ENSMUSG00000110992, ENSMUSG00000110747, ENSMUSG00000110981, Sorl1, D630033O11Rik, Trim29, Gm29909, Gm47542, Thy1, Gm47327, ENSMUSG00000105072, Upk2,
ENSMUSG00000094437, Gm22540, Gm47205, Ddx6, Gm30671, Gm24166, Arcn1, Gm26249, Cd3g, Cd3d, Smim35, Dscaml1, 4833428L15Rik, ENSMUSG00000110997, Gm48529, Pafah1b2, Zpr1, Gm22805, ENSMUSG00000111669, Rexo2, Nnmt, Zbtb16, Gm4894, Drd2, Plet1os,
Sdhd, Timm8b, Pih1d2, Nkapd1, Hspb2, Gm25558, Fdx1, Gm47960, Rps6-ps3, Gm48292, Gm16380, Tnfaip8l3, Sh2d7, ENSMUSG00000110867, Dnaja4, Tmem266, Gm7435, ENSMUSG00000097111, Ppcdc, Clk3, Ubl7, Stra6, Islr, Mir6385, ENSMUSG00000088090,
Gm47676, Gm49334, Gm5122, ENSMUSG00000111169, ENSMUSG00000111033, Paqr5, Glce, Mir5133, ENSMUSG00000111232, Cln6, Aagab, Iqch, Gm2553, Gm36033, ENSMUSG00000093759, Lctl, Tipin, Ints14, Gm23248, Dapk2, BC050972, Rab8b, Gm47110, ENSMUSG00000088284, Gm47268,
Aldh1a2, Gm27220, Gm18821, ENSMUSG00000077821, Gm36948, ENSMUSG00000095555, 4930509E16Rik, ENSMUSG00000099310, Gm27232, ENSMUSG00000096559, ENSMUSG00000095631, Onecut1, Bcl2l10, Gm5366, Bmp5, Gm34005, Hcrtr2, Gm38254, Gm23609, ENSMUSG00000111423, Ooep, ENSMUSG00000087052, Gm47501, ENSMUSG00000110856, Gm35262,
Filip1, Gm23748, ENSMUSG00000102882, ENSMUSG00000111820, Ttk, Gm39388, 4930554C24Rik, Gm48821, ENSMUSG00000056031, Gm47604, Mrap2, ENSMUSG00000087731, Gm5368, Gm47620, Gm10163, Gm26461, Gm38214, Tbc1d2b, Gm37477, ENSMUSG00000109896, Gm15493, B430319G15Rik, Gm24200, Gm19193, Paqr9,
ENSMUSG00000056418, ENSMUSG00000100522, C430002N11Rik, ENSMUSG00000046995, Mrps22, Foxl2, Foxl2os, Faiml, Gm47199, Sox14, 4930519F24Rik, Gm5161, ENSMUSG00000103026, Ky, Gm47427, 5830418P13Rik, Gm47328, Gm37649, Gm47000, Gm37563, ENSMUSG00000100346, Cpne4, Pik3r4, Ppm1m, Twf2,
Alas1, Gm33564, Rpl29, Pcbp4, Gm28959, ENSMUSG00000118396, ENSMUSG00000088317, Rad54l2, Gm17205, AA543401, Mapkapk3, 6430571L13Rik, Cacna2d2, Tmem115, Hyal1, Mst1r, Mst1, Mir7088, ENSMUSG00000103658, Gm37401, Klhdc8b, Mir425, Slc25a20, ENSMUSG00000093067, Plxnb1,
Gm43089, Gm43732, Gm42432, Nbeal2, Myl3, Prss45, Als2cl, Tmie, Dclk3, 2900079G21Rik, ENSMUSG00000087817, Gm47875, ENSMUSG00000111532, ENSMUSG00000111364, Ccr4, ENSMUSG00000111564, Gm48007, Gm18489, Azi2, ENSMUSG00000084515, Gm16295, Scn5a, Gm47050, Gm37111, ENSMUSG00000111498,
1700020M21Rik, Ctnnb1, Gm17157, ENSMUSG00000110751, Vipr1, Lyzl4, Klhl40, Gm47113, Pomgnt2, ENSMUSG00000111873, Gm39465, Gm47126, 9530059O14Rik, Exosc7, Zdhhc3, 2010315B03Rik, Shroom4, Clcn5, Flicr, Ppp1r3f, Foxp3, Ccdc22, Gm36995, Gm14703, Eras,
ENSMUSG00000088211, Was, Tbc1d25, Lancl3, Tspan7, Mpc1l, ENSMUSG00000083364, ENSMUSG00000070258, Ndp, Gm22783, ENSMUSG00000084186, Rp2, Gm15029, Syn1, Zfp300, ENSMUSG00000087586, Gm5124, ENSMUSG00000083290, Gm26131, ENSMUSG00000079297, Gm14549, Ube2a, Nkrf, Nkap, ENSMUSG00000087390,
C1galt1c1, Thoc2, Tex13d, Gm14587, Prr32, Gm7722, Xpnpep2, Or11q2, Igsf1, Or5bh3, Hs6st2, Mir351, Mir322, Pabir3, Rtl8b, Zfp449, Vgll1, Snord61, Gm26351, Mir504, Mir505, Magec2, Mir463, Mir880, Tmem185a,
Mtm1, ENSMUSG00000094123, Vma21, Gabrq, Cetn2, Nsdhl, Xlr3b, Bcap31, Abcd1, Gm23615, Naa10, ENSMUSG00000081375, Plxna3, G6pdx, Gm15362, Dkc1, Mpp1, Smim9, Gm23280, Gm14748, Obp1a, Gm5938, Gm14740, ENSMUSG00000065661, Tab3,
ENSMUSG00000081424, Gm27000, ENSMUSG00000098725, Gm14788, Gm14777, Mageb18, Pdk3, ENSMUSG00000082728, ENSMUSG00000080995, Mir7673, Gspt2, Gm14925, Hsf3, ENSMUSG00000083936, Gm27510, Gm24577, ENSMUSG00000082729, Hdac8, Phka1, Dmrtc1b, ENSMUSG00000083680, Gm9126, Nap1l2, Gm26992, ENSMUSG00000099312,
ENSMUSG00000083502, Jpx, ENSMUSG00000099189, Magee2, Gm22090, ENSMUSG00000085791, Gm14824, Fndc3c1, Gm14880, Rtl3, Gm14833, ENSMUSG00000081807, Brwd3, ENSMUSG00000088298, Rps6ka6, ENSMUSG00000082669, Pcdh11x, Nap1l3, ENSMUSG00000086452, Vmn2r121, ENSMUSG00000082611, Gm381, Taf7l, ENSMUSG00000102207, Armcx3,
Tmsb15a, Tceal5, Tceal7, Tmsb15l, Tmsb15b1, Esx1, ENSMUSG00000065095, ENSMUSG00000087961, ENSMUSG00000083053, 4930513O06Rik, Rnf128, Mid2, Psmd10, Atg4a, Gm15268, ENSMUSG00000071680, Ammecr1, Capn6, ENSMUSG00000105967, Gm8199, Alg13, ENSMUSG00000080922, ENSMUSG00000081646, Mir764, Gm25107,
Gm15129, Pfkfb1, Tro, Fam120c, Gm15266, Kctd12b, Gm15142, ENSMUSG00000077743, Gm23404, ENSMUSG00000082002, ENSMUSG00000081222, ENSMUSG00000082007, ENSMUSG00000080394, Gm23786, Grpr, Bmx, Asb9, Gm15224, Gm15225, Ofd1, Trappc2, Tceanc, ENSMUSG00000087340, Msl3, Gm15233,
Gm15261, Asmt, Kdm5d, Gm18665, Ddx3y, Gm37723, Gm28490, ENSMUSG00000096347
